Set: Tic complex
Species: Homo sapiens
Database: Enrichr library Jensen COMPARTMENTS
Set type: proteins located in a subcellular compartment
Resource: http://compartments.jensenlab.org/

Genes (193):
ABCB1, ABCC2, ACKR5, ADSL, AFF2, AKT1, ALDH1A1, ALDH1A2, ALDH1A3, ARF5, ARHGEF17, ASIC1, ATM, BARX1, BDKRB1, BMI1, C1S, CACNA2D1, CACNB3, CAMP, CCN6, CCNG1, CD248, CD44, CD47,
CHIT1, CHURC1, CIC, CMKLR1, COMMD3, COQ7, CPOX, CPSF4, CRB2, CREM, CSF3, CSK, CTBS, CTNNA2, CTPS1, CXCR4, CYP21A2, CYS1, DERL1, DESI2, DHH, DLD, DRD2, DRD4, EGFR,
ELK4, EPCAM, EPHA2, ERBB2, F2, F5, F5H8K0, FARP1, FGFR2, FSD1, FZD8, GBX1, GNS, GREM2, GZMK, HDC, HIF3A, HLA-DRA, HOXA4, HOXD10, HRH3, HSA-LET-7C-5P, HSA-MIR-10B-5P, HSA-MIR-200B-3P, HSA-MIR-222-3P,
HSA-MIR-424-5P, HSPA2, HSPA4, IGF2BP3, IGLL1, IGLL5, IL4I1, IPO5, IRGC, ITGA6, ITGB3, KANTR, KNG1, MAMLD1, MAPKAPK2, MC2R, MC3R, MC4R, MC5R, MLX, MMP8, MOXD1, MPC1, MSC, MSMB,
MYDGF, NANOG, NAT8, NCOA4, NLE1, NME1-NME2, NME2, NME3, NOC2L, NOS1AP, NOTCH1, NOTCH4, NPFF, NPFFR1, NPFFR2, NRXN1, NUDT3, NUMB, OPN1SW, OPRM1, OXA1L, OXT, P2RY6, PBX3, PCGF2,
PLAG1, PLK1, PLXDC1, PNKD, POLR2E, POU5F1, PRAC1, PREP, PROM1, PRRT2, PSENEN, PSMD10, PTEN, PTTG1IP, PYCR1, RARRES2, RASD2, RETREG1, RPA1, SAMM50, SCNN1B, SERPINA1, SERPINA10, SERPINC1, SLC13A2,
SLC13A5, SLC22A3, SLC25A1, SLC25A46, SLC26A3, SLC45A3, SLC4A4, SLC4A8, SLC6A3, SLCO1B3, SLITRK1, SNAI1, SNAI2, SNORA80E, SOX2, SOX4, SP100, SPEN, SPINT1, SPINT2, SPOCK1, STAT3, STX8, SYNRG, TAF2,
TARBP2, TIE1, TNNI3, TOB2, TP53, TPH2, TPPP, TRO, TRPC4, TUBA3D, TUBA4A, TYR, TYRO3, WWP2, YAP1, ZFHX4, ZIC1, ZMYM2
